mucosa
Homo sapiens, TISSUES (Jensen lab), knowledge channel; confidence from 1 to 5

A membrane lining all body passages that communicate with the air, such as the respiratory and alimentary tracts, and having cells and associated glands that secrete mucus.

Identifier: BTO:0000886
Parent terms: is a integument
Child terms with annotated genes: cervical mucosa (2); intestinal mucosa (99); respiratory mucosa (8); gastric mucosa (46); uterine endometrium (118); oral mucosa (2)
Aspect: BrendaTissueOBO

Genes annotated directly: confidence 4, UniProtKB-RC (274):
A8MZD0_HUMAN, ABL2, ACSL5, ADD3, AHCYL2, AKAP9, ANKRD49, AP1AR, AP4E1, APRT, APTX, ARHGAP30, ARHGEF38, ARID1A, ASAP3, ATG5, ATL1, ATP2B1, ATP2C2, B3GNT3, B3GNT6, BANK1, BCAT1, BPIFB1, BTNL3,
C11orf52, C14orf119, C18orf54, CALCOCO2, CALML4, CAPZA1, CCDC80, CCHCR1, CD320, CDC23, CDC42EP4, CDHR3, CEACAM7, CERS6, CES3, CHD8, CHGA, CHN2, CIAO1, CIDEB, CNTLN, COG4, COLEC11, COPA, CREB3L3,
CREBRF, CRISP3, CRYM, CSF1, CTNNAL1, CUL1, CXCL14, DCAF10, DDX19A, DDX21, DENND1C, DENND3, DEPP1, DGLUCY, DHX35, DNAH11, DNAH9, DOCK10, DYNC1I2, EGLN2, EGR2, ELAPOR1, ELP3, ELP6, ENO1,
ENPP3, ESR2, ETS1, EXD2, FA2H, FAM111A, FAM13A, FAM169A, FBXL12, FN1, FOXA3, FZD6, GAST, GDPD2, GIMAP6, GOT2, GPATCH4, GSTCD, GTF3C6, GYS1, HCK, HDAC11, HEATR6, HERC6, HHLA2,
HKDC1, HOXB7, IDH1, IGFBP1, IL17RE, ILK, IPCEF1, ITGB1, KRT24, LCN1, LGALS9, LIN54, LMBRD2, LPAR6, LPCAT3, LRRC41, LRRC57, LRRCC1, LRRFIP2, LRRTM3, MAGI3, MARCHF1, MDM4, MEP1B, MEPCE,
METTL25, MFN1, MFSD11, MGAM, MICAL1, MICAL2, MIGA1, MLLT6, MMS22L, MS4A12, MSTO1, MTREX, MUC12, MUC3A, MUC4, NAA25, NABP1, NCAPG2, NCBP3, NCR3LG1, NIPAL3, NIPBL, NR3C1, NUP188, NXPE2,
OCIAD2, ODAPH, OGT, OLFML2B, OLFML3, OSBPL8, P4HTM, PAEP, PAG1, PALB2, PAQR5, PARD3B, PEX26, PGM2, PGPEP1, PID1, PIGG, PLA2G2A, PLCXD3, POF1B, PPP1CB, PPP1R14D, PPP4R3A, PRDM10, PRR5,
PRRC2C, PYCARD, PYY, RAB5B, RANBP6, RASGRP3, RGS7BP, RHOF, RIC8A, RNF111, RNF186, RNF20, RNF213, RNF216, ROBO1, RPN1, RTL10, RUSC1, S100A12, SACS, SCN5A, SCNN1A, SCNN1D, SEC11A, SEC31A,
SEPSECS, SFRP4, SLC13A1, SLC35E2B, SLC38A12, SLC9A8, SLITRK6, SMIM15, SNX7, SP110, SPRR3, ST13, STAP2, STRA6, SUMF1, SUSD2, SYTL4, TADA3, TASP1, TCEAL3, TCF12, TEAD4, TERF2IP, THAP1, TM4SF20,
TMED4, TMEM106B, TMEM134, TMEM170A, TMEM184B, TMEM196, TMEM214, TMEM260, TMEM35A, TMEM39A, TMIGD1, TMTC3, TOR4A, TP53I3, TPM2, TRAF2, TRAPPC11, TRMO, TRMT1, TTC38, UBLCP1, UGT2A1, URGCP, USP31, USP38,
VIRMA, VPS35, VPS45, VSIG10, WDR55, WLS, XAF1, YIPF4, YTHDF1, ZBTB20, ZC3HAV1, ZDHHC7, ZFYVE16, ZKSCAN2, ZNF280D, ZNF292, ZNF3, ZNF30, ZNF385B, ZNF43, ZNF57, ZNF615, ZNF667, ZRANB3
